Therapeutic Target Database, clinical trial target

Drugs by highest clinical status
Phase 1: U3-1565 (modulator); KHK-2866; ASP0598

Function: Required for normal cardiac valve formation and normal heart function. Promotes smooth muscle cell proliferation. May be involved in macrophage-mediated cellular proliferation. It is mitogenic for fibroblasts, but not endothelial cells. It is able to bind EGF receptor/EGFR with higher affinity than EGF itself and is a far more potent mitogen for smooth muscle cells than EGF. Also acts as a diphtheria toxin receptor. Growth factor that mediates its effects via EGFR, ERBB2 and ERBB4.
Class: Growth factor
Synonyms: Proheparinbinding EGFlike growth factor; Heparinbinding EGFlike growth factor; Heparin-binding EGF-like growth factor; HEGFL; HB-EGF; Diphtheria toxin receptor; DTS; DTR; DT-R
Gene: HBEGF
Target: Proheparin-binding EGF-like growth factor (HBEGF)
